microRNA set: GO0071944 cell periphery
Species: Homo sapiens
Database: miEAA, miRWalk GO mature

microRNAs (37):
hsa-let-7b, hsa-let-7b-5p, hsa-miR-1-3p, hsa-miR-106b-5p, hsa-miR-122-5p, hsa-miR-1226-3p, hsa-miR-124-3p, hsa-miR-125b-5p, hsa-miR-138-5p, hsa-miR-155-5p, hsa-miR-186-5p, hsa-miR-193b-3p, hsa-miR-199a-3p, hsa-miR-200a-3p, hsa-miR-205-5p, hsa-miR-21-5p, hsa-miR-214-3p, hsa-miR-221-3p, hsa-miR-29b-3p, hsa-miR-30a-5p, hsa-miR-31-5p, hsa-miR-320a-3p, hsa-miR-320c, hsa-miR-331-3p, hsa-miR-335-5p,
hsa-miR-342-3p, hsa-miR-34a-5p, hsa-miR-378a-5p, hsa-miR-423-5p, hsa-miR-484, hsa-miR-532-3p, hsa-miR-615-5p, hsa-miR-744-5p, hsa-miR-769-3p, hsa-miR-877-3p, hsa-miR-92a-3p, hsa-miR-96-5p
